Curated Gene Ontology annotations of one organism (part 5 of 13)
Evidence codes: EXP inferred from experiment; IDA direct assay; IEP expression pattern; IMP mutant phenotype; ISS sequence or structural similarity; NAS non-traceable author statement; ND no data; TAS traceable author statement

positive regulation of T cell mediated cytotoxicity (biological process, GO:0001916)
- I7GHE1: involved in, ISS

positive regulation of T cell migration (biological process, GO:2000406)
- G7P4P6: involved in, ISS

positive regulation of T cell proliferation (biological process, GO:0042102)
- G7P4P6: involved in, ISS
- IL4: involved in, ISS

positive regulation of T-helper 1 cell cytokine production (biological process, GO:2000556)
- IL1B (Interleukin-1 beta): involved in, ISS

positive regulation of TORC1 signaling (biological process, GO:1904263)
- PIP4P1: involved in, ISS

positive regulation of acrosome reaction (biological process, GO:2000344)
- PRSS37: involved in, ISS

positive regulation of activated T cell proliferation (biological process, GO:0042104)
- I7GHE1: involved in, ISS

positive regulation of adaptive immune response (biological process, GO:0002821)
- I7GHE1: involved in, ISS

positive regulation of adenosine receptor signaling pathway (biological process, GO:0060168)
- G7NXZ7: involved in, ISS

positive regulation of amyloid-beta clearance (biological process, GO:1900223)
- APOE: involved in, ISS

positive regulation of amyloid-beta formation (biological process, GO:1902004)
- CASP3 (Caspase-3): involved in, ISS

positive regulation of angiogenesis (biological process, GO:0045766)
- G7NXS8: involved in, ISS
- Q4R8E5: involved in, ISS

positive regulation of anterior head development (biological process, GO:2000744)
- Q5ISK2: involved in, ISS

positive regulation of apoptotic process (biological process, GO:0043065)
- TSC22D1: involved in, ISS
- G7PGY1: involved in, ISS
- GNB2L1: involved in, ISS
- Q4R3D3: involved in, ISS
- TNF: involved in, ISS
- TP53: involved in, ISS
- Q4R5C1: involved in, ISS
- RNPS1: involved in, ISS

positive regulation of attachment of spindle microtubules to kinetochore (biological process, GO:0051987)
- SIRT2: involved in, ISS

positive regulation of autophagosome assembly (biological process, GO:2000786)
- SNX7 (Sorting nexin-7): involved in, ISS
- MOAP1 (Modulator of apoptosis 1): involved in, ISS

positive regulation of autophagosome maturation (biological process, GO:1901098)
- CALCOCO2 (Calcium-binding and coiled-coil domain-containing protein 2): involved in, ISS

positive regulation of autophagy (biological process, GO:0010508)
- IFNG (Interferon gamma): involved in, ISS
- TMEM59 (Transmembrane protein 59): involved in, ISS
- IFNB1: involved in, ISS
- UFL1: involved in, ISS

positive regulation of axon extension (biological process, GO:0045773)
- VIM: involved in, ISS

positive regulation of blood pressure (biological process, GO:0045777)
- ID2: involved in, ISS

positive regulation of bone mineralization (biological process, GO:0030501)
- G7PGY1: involved in, ISS

positive regulation of bone mineralization involved in bone maturation (biological process, GO:1900159)
- G7PGY1: involved in, ISS

positive regulation of branching involved in ureteric bud morphogenesis (biological process, GO:0090190)
- Q5ISK2: involved in, ISS
- Q5ISP8: involved in, ISS

positive regulation of cGAS/STING signaling pathway (biological process, GO:0141111)
- MUL1: involved in, ISS

positive regulation of calcium ion transport (biological process, GO:0051928)
- FFAR1: involved in, ISS

positive regulation of calcium ion-dependent exocytosis of neurotransmitter (biological process, GO:1903235)
- SYT1 (Synaptotagmin-1): involved in, ISS

positive regulation of canonical NF-kappaB signal transduction (biological process, GO:0043123)
- TRIM5: involved in, ISS
- MUL1: involved in, ISS
- CTH: involved in, ISS
- DDX1: involved in, ISS
- TERF2IP: involved in, ISS

positive regulation of canonical Wnt signaling pathway (biological process, GO:0090263)
- RNF146 (E3 ubiquitin-protein ligase RNF146): involved in, ISS
- RNF220 (E3 ubiquitin-protein ligase RNF220): involved in, ISS
- GSKIP: involved in, ISS
- TBL1X: involved in, ISS

positive regulation of cap-independent translational initiation (biological process, GO:1903679)
- YTHDF2: involved in, ISS

positive regulation of cardiac muscle cell proliferation (biological process, GO:0060045)
- A0A2K5VFW3 (Cyclin-dependent kinase 20): NOT acts upstream of or within, IDA PMID:18508765
- A0A2K5VFY2 (Cyclin-dependent kinase 20): acts upstream of or within, IDA PMID:18508765

positive regulation of cardioblast differentiation (biological process, GO:0051891)
- Q4R461: involved in, ISS

positive regulation of cartilage development (biological process, GO:0061036)
- G7PGY1: involved in, ISS

positive regulation of caveolin-mediated endocytosis (biological process, GO:2001288)
- CLN3: involved in, ISS

positive regulation of cell adhesion (biological process, GO:0045785)
- G7NXS8: involved in, ISS
- G7Q2P5 (Transcription factor binding to IGHM enhancer 3): involved in, ISS

positive regulation of cell adhesion mediated by integrin (biological process, GO:0033630)
- Q4R461: involved in, ISS

positive regulation of cell cycle G2/M phase transition (biological process, GO:1902751)
- DYRK3: involved in, ISS

positive regulation of cell division (biological process, GO:0051781)
- SIRT2: involved in, ISS

positive regulation of cell growth (biological process, GO:0030307)
- G7NXS8: involved in, ISS

positive regulation of cell migration (biological process, GO:0030335)
- GNB2L1: involved in, ISS
- MYOC: involved in, ISS
- CBLL1: involved in, ISS

positive regulation of cell population proliferation (biological process, GO:0008284)
- G7PB17: involved in, ISS
- RPS6: involved in, ISS
- Q4R461: involved in, ISS
- BCAR3: involved in, ISS
- Q4R7C6: involved in, ISS
- AR: involved in, ISS
- HSD17B5: involved in, ISS
- Q4R501: involved in, ISS
- HCK: involved in, ISS

positive regulation of cell-cell adhesion (biological process, GO:0022409)
- HTN1 (Histatin-1): involved in, ISS

positive regulation of chemokine production (biological process, GO:0032722)
- MRGPRX2: involved in, ISS

positive regulation of cholesterol efflux (biological process, GO:0010875)
- CES1: involved in, ISS
- APOA1: involved in, ISS

positive regulation of cholesterol metabolic process (biological process, GO:0090205)
- CES1: involved in, ISS

positive regulation of cilium assembly (biological process, GO:0045724)
- SAXO1: involved in, ISS

positive regulation of cold-induced thermogenesis (biological process, GO:0120162)
- SIRT6: involved in, ISS

positive regulation of collagen biosynthetic process (biological process, GO:0032967)
- G7PB17: involved in, ISS

positive regulation of cristae formation (biological process, GO:1903852)
- MICU1: involved in, ISS

positive regulation of cytokine production (biological process, GO:0001819)
- SOD1: involved in, ISS
- MRGPRX2: involved in, ISS
- IL10: involved in, ISS

positive regulation of cytokinesis (biological process, GO:0032467)
- CDC42: involved in, ISS

positive regulation of cytosolic calcium ion concentration (biological process, GO:0007204)
- FFAR1: involved in, ISS

positive regulation of defense response to virus by host (biological process, GO:0002230)
- HSP90AA1: involved in, ISS

positive regulation of dopamine metabolic process (biological process, GO:0045964)
- HPRT1: involved in, ISS

positive regulation of double-strand break repair (biological process, GO:2000781)
- SIRT6: involved in, ISS
- SPIRE1: involved in, ISS

positive regulation of double-strand break repair via homologous recombination (biological process, GO:1905168)
- WDR48: involved in, ISS

positive regulation of double-strand break repair via nonhomologous end joining (biological process, GO:2001034)
- FH: involved in, ISS

positive regulation of embryonic development (biological process, GO:0040019)
- CFL1: involved in, ISS
- Q5ISK2: involved in, ISS

positive regulation of endocytic recycling (biological process, GO:2001137)
- EIPR1: involved in, ISS

positive regulation of endocytosis (biological process, GO:0045807)
- CBLL1: involved in, ISS

positive regulation of endothelial cell apoptotic process (biological process, GO:2000353)
- HSD17B5: involved in, ISS

positive regulation of endothelial cell proliferation (biological process, GO:0001938)
- Q4R8E5: involved in, ISS

positive regulation of epithelial cell migration (biological process, GO:0010634)
- Q4R461: involved in, ISS
- VIM: involved in, ISS

positive regulation of epithelial cell proliferation (biological process, GO:0050679)
- Q95K97: involved in, ISS

positive regulation of epithelial to mesenchymal transition (biological process, GO:0010718)
- G7PB17: involved in, ISS
- Q4R461: involved in, ISS
- EZH2: involved in, ISS

positive regulation of erythrocyte differentiation (biological process, GO:0045648)
- GLUL: involved in, ISS

positive regulation of execution phase of apoptosis (biological process, GO:1900119)
- SIRT2: involved in, ISS

positive regulation of fast-twitch skeletal muscle fiber contraction (biological process, GO:0031448)
- Q4R8B2: involved in, ISS

positive regulation of fat cell differentiation (biological process, GO:0045600)
- SIRT6: involved in, ISS

positive regulation of fertilization (biological process, GO:1905516)
- PRSS37: involved in, ISS

positive regulation of flagellated sperm motility (biological process, GO:1902093)
- ADAM7: involved in, ISS

positive regulation of flagellated sperm motility involved in capacitation (biological process, GO:0060474)
- DEFB1: involved in, ISS

positive regulation of focal adhesion assembly (biological process, GO:0051894)
- MYOC: involved in, ISS

positive regulation of gastrulation (biological process, GO:2000543)
- GNB2L1: involved in, ISS
- Q5ISK2: involved in, ISS

positive regulation of gene expression (biological process, GO:0010628)
- ID2: involved in, ISS
- G7PAP7: involved in, ISS (has input UniProtKB:E1C3A6)
- G7PMI2: involved in, ISS (has input UniProtKB:E1C3A6)
- MT3: involved in, ISS
- BRDT: acts upstream of or within positive effect, ISS
- AR: involved in, ISS
- Pou5f1: involved in, ISS
- A0A2K5U0U5: involved in, ISS

positive regulation of glomerulus development (biological process, GO:0090193)
- Q5ISP8: involved in, ISS

positive regulation of glucagon secretion (biological process, GO:0070094)
- FFAR4: involved in, ISS

positive regulation of glycogen biosynthetic process (biological process, GO:0045725)
- PTH: involved in, ISS

positive regulation of heart contraction (biological process, GO:0045823)
- Q4R461: involved in, ISS

positive regulation of heparan sulfate proteoglycan biosynthetic process (biological process, GO:0010909)
- Q4R3D3: involved in, ISS

positive regulation of hyaluranon cable assembly (biological process, GO:1900106)
- G7NXS8: involved in, ISS

positive regulation of inflammatory response (biological process, GO:0050729)
- ABCC1: involved in, ISS

positive regulation of insulin secretion (biological process, GO:0032024)
- SIRT6: involved in, ISS
- FFAR1: involved in, ISS

positive regulation of insulin secretion involved in cellular response to glucose stimulus (biological process, GO:0035774)
- Mafa-DRB: involved in, ISS
- MRGPRE: acts upstream of, ISS
- mafa-DRB: involved in, ISS

positive regulation of integrin biosynthetic process (biological process, GO:0045726)
- Q4R461: acts upstream of, ISS

positive regulation of interferon-beta production (biological process, GO:0032728)
- HSP90AA1: involved in, ISS

positive regulation of interleukin-1 beta production (biological process, GO:0032731)
- MYD88: involved in, ISS

positive regulation of interleukin-4 production (biological process, GO:0032753)
- FCER1G: involved in, ISS

positive regulation of interleukin-8 production (biological process, GO:0032757)
- APOA2: involved in, ISS

positive regulation of intracellular transport (biological process, GO:0032388)
- MLC1: involved in, ISS

positive regulation of intralumenal vesicle formation (biological process, GO:1905367)
- PLD3: involved in, ISS

positive regulation of intrinsic apoptotic signaling pathway (biological process, GO:2001244)
- TP53: involved in, ISS

positive regulation of isotype switching to IgE isotypes (biological process, GO:0048295)
- IL4: involved in, ISS

positive regulation of isotype switching to IgG isotypes (biological process, GO:0048304)
- IL4: involved in, ISS

positive regulation of keratinocyte migration (biological process, GO:0051549)
- Q95K97: involved in, ISS

positive regulation of lamellipodium assembly (biological process, GO:0010592)
- MSTN: involved in, ISS

positive regulation of lipoprotein transport (biological process, GO:0140077)
- Tmem97: involved in, ISS

positive regulation of lymphocyte proliferation (biological process, GO:0050671)
- Q95K97: involved in, ISS

positive regulation of lysosome organization (biological process, GO:1905673)
- MCOLN1: involved in, ISS

positive regulation of mRNA 3'-end processing (biological process, GO:0031442)
- Q4R440: involved in, ISS

positive regulation of mRNA splicing, via spliceosome (biological process, GO:0048026)
- RBMX: involved in, ISS
- CELF4 (CUGBP Elav-like family member 4): involved in, ISS

positive regulation of macroautophagy (biological process, GO:0016239)
- IL4: involved in, ISS

positive regulation of macrophage chemotaxis (biological process, GO:0010759)
- MSTN: involved in, ISS

positive regulation of megakaryocyte differentiation (biological process, GO:0045654)
- FAXDC2 (Fatty acid hydroxylase domain-containing protein 2): involved in, ISS

positive regulation of meiotic nuclear division (biological process, GO:0045836)
- SIRT2: involved in, ISS

positive regulation of metabolic process (biological process, GO:0009893)
- HTN1: involved in, ISS

positive regulation of microtubule polymerization (biological process, GO:0031116)
- ANKRD53: involved in, ISS

positive regulation of mitochondrial calcium ion concentration (biological process, GO:0051561)
- MICU1: involved in, ISS

positive regulation of mitochondrial depolarization (biological process, GO:0051901)
- MYOC: involved in, ISS

positive regulation of mitophagy (biological process, GO:1901526)
- EIF2AK1: involved in, ISS

positive regulation of mitotic cell cycle (biological process, GO:0045931)
- APP: involved in, ISS

positive regulation of mitotic cell cycle spindle assembly checkpoint (biological process, GO:0090267)
- NDC80: involved in, ISS

positive regulation of monocyte chemotaxis (biological process, GO:0090026)
- G7P4P6: involved in, ISS
- CCR1 (C-C chemokine receptor type 1): involved in, ISS

positive regulation of muscle cell differentiation (biological process, GO:0051149)
- RBM4: involved in, ISS

positive regulation of myelination (biological process, GO:0031643)
- RNF220: involved in, ISS

positive regulation of natural killer cell mediated cytotoxicity (biological process, GO:0045954)
- KLRK1 (NKG2-D type II integral membrane protein): involved in, ISS

positive regulation of nephron tubule epithelial cell differentiation (biological process, GO:2000768)
- Q5ISK2: involved in, ISS

positive regulation of neurogenesis (biological process, GO:0050769)
- OPRM1: involved in, ISS

positive regulation of neuron apoptotic process (biological process, GO:0043525)
- Q4R461: involved in, ISS

positive regulation of neurotransmitter secretion (biological process, GO:0001956)
- BGLAP: involved in, ISS

positive regulation of neutrophil migration (biological process, GO:1902624)
- MRGPRX2: involved in, ISS

positive regulation of nitric oxide biosynthetic process (biological process, GO:0045429)
- ASL: involved in, ISS

positive regulation of oocyte maturation (biological process, GO:1900195)
- SIRT2: involved in, ISS

positive regulation of ossification (biological process, GO:0045778)
- G7PGY1: involved in, ISS

positive regulation of osteoblast differentiation (biological process, GO:0045669)
- DNAI3: involved in, ISS
- FFAR4: involved in, ISS

positive regulation of phagocytosis (biological process, GO:0050766)
- APOA2: involved in, ISS
- APOA1: involved in, ISS
- IL2RB: involved in, ISS

positive regulation of phosphatase activity (biological process, GO:0010922)
- G7PGY1: involved in, ISS

positive regulation of phosphatidylinositol 3-kinase/protein kinase B signal transduction (biological process, GO:0051897)
- FSHR: involved in, ISS
- Q4R461: involved in, ISS
- GDF15: involved in, ISS
- MYOC: involved in, ISS
- HSD17B5: involved in, ISS (happens during cellular response to prostaglandin D stimulus)

positive regulation of phospholipid efflux (biological process, GO:1902995)
- APOA1: involved in, ISS

positive regulation of pinocytosis (biological process, GO:0048549)
- CDC42: involved in, ISS
- PPT1: involved in, ISS
- CLN3: involved in, ISS

positive regulation of programmed cell death (biological process, GO:0043068)
- TSC22D1: acts upstream of, ISS

positive regulation of proteasomal ubiquitin-dependent protein catabolic process (biological process, GO:0032436)
- GNB2L1: involved in, ISS
- SIRT2: involved in, ISS

positive regulation of protein deubiquitination (biological process, GO:1903003)
- FAM170A: involved in, ISS

positive regulation of protein export from nucleus (biological process, GO:0046827)
- RBM22: involved in, ISS
- SIRT6: involved in, ISS

positive regulation of protein import into nucleus (biological process, GO:0042307)
- RBM22: involved in, ISS
- FAM170A: involved in, ISS

positive regulation of protein localization (biological process, GO:1903829)
- VIM: involved in, ISS

positive regulation of protein localization to Cajal body (biological process, GO:1904871)
- LARP7: involved in, ISS

positive regulation of protein localization to cell surface (biological process, GO:2000010)
- TMEM35A: involved in, ISS

positive regulation of protein localization to chromatin (biological process, GO:0120187)
- SIRT6: involved in, ISS

positive regulation of protein localization to kinetochore (biological process, GO:1905342)
- CENPQ: involved in, ISS

positive regulation of protein localization to nucleus (biological process, GO:1900182)
- EDN1: involved in, ISS

positive regulation of protein localization to plasma membrane (biological process, GO:1903078)
- EPHA2: involved in, ISS

positive regulation of protein phosphorylation (biological process, GO:0001934)
- ARRB1: involved in, ISS
- G7PGY1: involved in, ISS
- GNB2L1: involved in, ISS
- MT3: involved in, ISS
- FAXDC2: involved in, ISS

positive regulation of protein processing (biological process, GO:0010954)
- TNP2 (Nuclear transition protein 2): involved in, ISS

positive regulation of protein secretion (biological process, GO:0050714)
- Q4R461: involved in, ISS

positive regulation of protein serine/threonine kinase activity (biological process, GO:0071902)
- EZH2: involved in, ISS

positive regulation of protein ubiquitination (biological process, GO:0031398)
- CRY1: involved in, ISS

positive regulation of protein-containing complex assembly (biological process, GO:0031334)
- GNB2L1: involved in, ISS (has input BAX complex)

positive regulation of proteolysis (biological process, GO:0045862)
- CAPN3: involved in, ISS

positive regulation of rRNA processing (biological process, GO:2000234)
- DIMT1 (Dimethyladenosine transferase): involved in, ISS

positive regulation of reactive oxygen species metabolic process (biological process, GO:2000379)
- HSD17B5: involved in, ISS

positive regulation of receptor internalization (biological process, GO:0002092)
- ARRB1: involved in, ISS
- PICK1: involved in, ISS

positive regulation of receptor recycling (biological process, GO:0001921)
- VAMP3 (Vesicle-associated membrane protein 3): involved in, ISS

positive regulation of receptor signaling pathway via STAT (biological process, GO:1904894)
- IL6: involved in, ISS

positive regulation of receptor-mediated endocytosis (biological process, GO:0048260)
- PPT1: involved in, ISS

positive regulation of regulatory T cell differentiation (biological process, GO:0045591)
- FOXP3: involved in, ISS

positive regulation of release of sequestered calcium ion into cytosol (biological process, GO:0051281)
- CAPN3: involved in, ISS

positive regulation of reticulophagy (biological process, GO:0140501)
- UFL1: involved in, ISS

positive regulation of retrograde transport, endosome to Golgi (biological process, GO:1905281)
- EIPR1: involved in, ISS

positive regulation of ribosome biogenesis (biological process, GO:0090070)
- USP16: involved in, ISS

positive regulation of ruffle assembly (biological process, GO:1900029)
- NDEL1: involved in, ISS

positive regulation of satellite cell activation involved in skeletal muscle regeneration (biological process, GO:0014718)
- CAPN3: involved in, ISS

positive regulation of smooth muscle cell chemotaxis (biological process, GO:0071673)
- G7P4P6: involved in, ISS

positive regulation of smooth muscle cell proliferation (biological process, GO:0048661)
- ID2: involved in, ISS
- G7P4P6: involved in, ISS

positive regulation of smoothened signaling pathway (biological process, GO:0045880)
- ARRB1: involved in, ISS
- TUBD1 (Tubulin delta chain): involved in, ISS
- KIF3A: involved in, ISS

positive regulation of snRNA transcription by RNA polymerase II (biological process, GO:1905382)
- LARP7: involved in, ISS

positive regulation of sperm capacitation (biological process, GO:1902492)
- ADAM7: involved in, ISS

positive regulation of stem cell differentiation (biological process, GO:2000738)
- SIRT6: involved in, ISS

positive regulation of steroid biosynthetic process (biological process, GO:0010893)
- CGA: involved in, ISS

positive regulation of stress fiber assembly (biological process, GO:0051496)
- MYOC: involved in, ISS

positive regulation of stress-activated MAPK cascade (biological process, GO:0032874)
- Q4R461: involved in, ISS

positive regulation of substrate adhesion-dependent cell spreading (biological process, GO:1900026)
- CDC42: involved in, ISS
- MYOC: involved in, ISS
- HTN1: involved in, ISS

positive regulation of synapse assembly (biological process, GO:0051965)
- SYNDIG1: involved in, ISS

positive regulation of synaptic transmission, glutamatergic (biological process, GO:0051968)
- CCL2 (C-C motif chemokine 2): involved in, ISS

positive regulation of synaptic vesicle endocytosis (biological process, GO:1900244)
- TOR1A: involved in, ISS

positive regulation of timing of catagen (biological process, GO:0051795)
- Q4R461: involved in, ISS

positive regulation of transcription by RNA polymerase II (biological process, GO:0045944)
- RBMX: involved in, ISS
- G7PGY1: involved in, ISS
- Q4R3D3: involved in, ISS
- USP16: involved in, ISS
- G7Q2P5: involved in, ISS
- IL4: involved in, ISS
- TP53: involved in, ISS
- IL10: involved in, ISS
- AR: involved in, ISS
- EIF4A1 (Eukaryotic initiation factor 4A-I): involved in, ISS
- TBL1X: involved in, ISS
- Q4R501: involved in, ISS
- SOX30: involved in, ISS
- SIRT2: involved in, ISS
- RNF40 (E3 ubiquitin-protein ligase BRE1B): involved in, ISS

positive regulation of transforming growth factor beta receptor signaling pathway (biological process, GO:0030511)
- TSC22D1: involved in, ISS
- Q4R993: involved in, ISS
- HSP90AB1: involved in, ISS

positive regulation of translational elongation (biological process, GO:0045901)
- USP16: involved in, ISS

positive regulation of translational initiation (biological process, GO:0045948)
- YTHDF2: NOT involved in, ISS

positive regulation of type I interferon-mediated signaling pathway (biological process, GO:0060340)
- RNF220: involved in, ISS

positive regulation of type II interferon production (biological process, GO:0032729)
- I7GHE1: involved in, ISS
- IL1B: involved in, ISS

positive regulation of tyrosine phosphorylation of STAT protein (biological process, GO:0042531)
- ARL2BP: involved in, ISS

positive regulation of urothelial cell proliferation (biological process, GO:0050677)
- Q95K97: involved in, ISS

positive regulation of vascular endothelial growth factor receptor signaling pathway (biological process, GO:0030949)
- MT3: involved in, ISS

positive regulation of vascular wound healing (biological process, GO:0035470)
- HTN1: involved in, ISS

positive regulation of wound healing (biological process, GO:0090303)
- Tmem97: involved in, ISS
- HTN1: involved in, ISS

positive regulation of wound healing, spreading of epidermal cells (biological process, GO:1903691)
- HTN1: involved in, ISS

positive thymic T cell selection (biological process, GO:0045059)
- CD3D (T-cell surface glycoprotein CD3 delta chain): involved in, ISS

post-embryonic development (biological process, GO:0009791)
- Q5ISK2: involved in, ISS

postsynaptic neurotransmitter receptor cycle (biological process, GO:0099630)
- NSG1: involved in, ISS

potassium ion transmembrane transport (biological process, GO:0071805)
- G7NTZ8 (Potassium channel domain-containing protein): involved in, ISS

potassium ion transport (biological process, GO:0006813)
- KCNU1: involved in, ISS

pressure natriuresis (biological process, GO:0003095)
- CYP4F45: involved in, ISS

primitive streak formation (biological process, GO:0090009)
- Q5ISK2: involved in, ISS

proacrosomal vesicle fusion (biological process, GO:0120211)
- SOX30: involved in, ISS

progesterone metabolic process (biological process, GO:0042448)
- CYP17A1: involved in, ISS
- HSD17B5: involved in, ISS

prolactin secretion (biological process, GO:0070459)
- Q7M2Y9: involved in, ISS

prostaglandin biosynthetic process (biological process, GO:0001516)
- PTGES (Prostaglandin E synthase): involved in, ISS
- Q4R5N0 (Prostaglandin-H2 D-isomerase): involved in, ISS
- PTGES2 (Prostaglandin E synthase 2): involved in, IDA PMID:11866447
- TBXAS1: involved in, ISS

prostaglandin metabolic process (biological process, GO:0006693)
- HPGD: involved in, ISS
- GSTM1: involved in, ISS

prostaglandin transport (biological process, GO:0015732)
- SLC22A6: involved in, ISS
- SLC22A8 (Organic anion transporter 3): involved in, ISS

proteasomal protein catabolic process (biological process, GO:0010498)
- DDI1: involved in, ISS

proteasome-mediated ubiquitin-dependent protein catabolic process (biological process, GO:0043161)
- ASB7 (Ankyrin repeat and SOCS box protein 7): involved in, ISS
- UBE2D3 (Ubiquitin-conjugating enzyme E2 D3): involved in, ISS
- SIRT2: involved in, ISS

protection from non-homologous end joining at telomere (biological process, GO:0031848)
- TERF2IP: NOT involved in, ISS

protein K11-linked deubiquitination (biological process, GO:0035871)
- TNFAIP3: involved in, ISS

protein K11-linked ubiquitination (biological process, GO:0070979)
- UBE2C: involved in, ISS
- UBE2D3: involved in, ISS

protein K48-linked deubiquitination (biological process, GO:0071108)
- TNFAIP3: involved in, ISS

protein K48-linked ubiquitination (biological process, GO:0070936)
- UBE2C: involved in, ISS
- RNF146: involved in, ISS
- UBE2D3: involved in, ISS
- TNFAIP3: involved in, ISS
- UBE2G1 (Ubiquitin-conjugating enzyme E2 G1): involved in, ISS

protein K6-linked ubiquitination (biological process, GO:0085020)
- UBE2D3: involved in, ISS

protein K63-linked deubiquitination (biological process, GO:0070536)
- TNFAIP3: involved in, ISS

protein K63-linked ubiquitination (biological process, GO:0070534)
- TRIM5: involved in, ISS
- MUL1: involved in, ISS
- UBE2N (Ubiquitin-conjugating enzyme E2 N): involved in, ISS
- UBE2G1: involved in, ISS

protein K69-linked ufmylation (biological process, GO:1990592)
- UFL1: involved in, ISS
- UFM1: involved in, ISS

protein O-linked glycosylation (biological process, GO:0006493)
- POMK: involved in, ISS
- FKTN (Ribitol-5-phosphate transferase FKTN): involved in, ISS

protein O-linked glycosylation via mannose (biological process, GO:0035269)
- FKTN: involved in, ISS

protein acetylation (biological process, GO:0006473)
- GTF2B: involved in, ISS

protein autophosphorylation (biological process, GO:0046777)
- HCK: involved in, ISS

protein autoubiquitination (biological process, GO:0051865)
- RNF146: involved in, ISS
- RNF220: involved in, ISS

protein catabolic process (biological process, GO:0030163)
- LGMN: involved in, ISS
- CAPN3: involved in, ISS

protein complex oligomerization (biological process, GO:0051259)
- BEST1: involved in, ISS

protein deacetylation (biological process, GO:0006476)
- SIRT2: involved in, ISS

protein delipidation (biological process, GO:0051697)
- SIRT6: involved in, ISS

protein deneddylation (biological process, GO:0000338)
- COPS4 (COP9 signalosome complex subunit 4): involved in, ISS
- TOR1A: involved in, ISS

protein depalmitoylation (biological process, GO:0002084)
- PPT1: involved in, ISS

protein dephosphorylation (biological process, GO:0006470)
- PPP2R2A (Serine/threonine-protein phosphatase 2A 55 kDa regulatory subunit B alpha isoform): involved in, ISS

protein destabilization (biological process, GO:0031648)
- PIN1: involved in, ISS
- DAZAP2: involved in, ISS
- SIRT6: involved in, ISS

protein deubiquitination (biological process, GO:0016579)
- A0A2K5VGW8: involved in, ISS

protein export from nucleus (biological process, GO:0006611)
- RAN: involved in, ISS
- STRADA: involved in, ISS

protein folding (biological process, GO:0006457)
- CHORDC1 (Cysteine and histidine-rich domain-containing protein 1): involved in, ISS
- TOR1A: involved in, ISS

protein heterooligomerization (biological process, GO:0051291)
- MAT2A: involved in, ISS

protein heterotetramerization (biological process, GO:0051290)
- GRIA3: involved in, ISS

protein hexamerization (biological process, GO:0034214)
- MAT2A: involved in, ISS
- PRPS2 (Ribose-phosphate pyrophosphokinase 2): involved in, ISS

protein histidyl modification to diphthamide (biological process, GO:0017183)
- DPH3 (Diphthamide biosynthesis protein 3): involved in, ISS

protein homooligomerization (biological process, GO:0051260)
- RBMX: involved in, ISS

protein homotetramerization (biological process, GO:0051289)
- GRIA3: involved in, ISS
- USP16: involved in, ISS
- KIF25: involved in, IDA PMID:28263957
- MCOLN1: involved in, ISS

protein homotrimerization (biological process, GO:0070207)
- SLC1A5: involved in, ISS
- CDADC1: involved in, ISS

Organism: Macaca fascicularis
